GO term: establishment of protein localization to juxtaparanode region of axon
Species: Bos taurus
Database: Gene Ontology annotations
Description: The directed movement of a protein to the juxtaparanode region of an axon.
Identifier: GO:0071206
Synonyms: establishment of protein localisation to juxtaparanode region of axon
Parent terms: is a establishment of protein localization
Aspect: biological process
Evidence codes: IEA electronic annotation

Genes annotated directly (1):
- CNTN2 (contactin 2): involved in, IEA
